# Gtf2ird1 (general transcription factor II I repeat domain-containing 1)

Organism: Mus musculus
Source: TFLink, small-scale evidence

Targets (6):
- Ccl7 (C-C motif chemokine ligand 7): inferred by curator [TRRUST]; PMID 17041962, 29087512
- Csrp2 (cysteine and glycine-rich protein 2): inferred by curator [TRRUST]; PMID 17041962, 29087512
- Dlk1 (delta like non-canonical Notch ligand 1): inferred by curator [TRRUST]; PMID 17041962, 29087512
- Folr1 (folate receptor alpha): inferred by curator [TRRUST]; PMID 17041962, 29087512
- Tgfb2 (transforming growth factor, beta 2): inferred by curator [TRRUST]; PMID 17041962, 29087512
- Tgfbr2 (transforming growth factor, beta receptor II): inferred by curator [TRRUST]; PMID 17041962, 29087512
